# delayed onset of protein degradation during mitosis

Organism: Schizosaccharomyces pombe
Source: PomBase single-locus phenotype annotations

A cellular process phenotype observed in the vegetative growth phase of the life cycle in which protein degradation begins later than normal during mitosis.

Genes whose perturbation gives this phenotype (5):
- cdc13 (G2/M B-type cyclin Cdc13): cdc13delta1-81 (partial_amino_acid_deletion, Overexpression, microscopy) PMID:11683390
- clp1 (Cdc14 family protein phosphatase Clp1): clp1delta (deletion, Western blot assay) PMID:18418059
- cut4 (anaphase-promoting complex platform subcomplex scaffold subunit Apc1): cut4-533 (unknown, Not assayed or wild type, microscopy) PMID:11683390
- cut8 (nuclear proteasome tethering factor Cut8): cut8-563 (amino_acid_mutation, Not assayed or wild type, microscopy) PMID:11084332
- rpt2 (proteasome regulatory particle base subunit RPT2): rpt2-ts (unknown, Not assayed or wild type, microscopy) PMID:11683390

Identifier: FYPO:0004332
Synonyms: delayed onset of protein breakdown during mitosis; delayed onset of protein catabolic process during mitosis; delayed onset of protein catabolism during mitosis; delayed onset of protein degradation during mitosis during vegetative growth; delayed onset of protein degradation during mitotic nuclear division; delayed protein degradation during mitosis
Parent terms: is a abnormal protein degradation during vegetative growth
